Relations of Homo sapiens SNORA57 in curated interaction databases, through Pathway Commons

SNORA57 interacts with ILF3 (BioGRID) [PMID 22751105]; RNA18S5 (IntAct) [PMID 27184079].